# resistance to chemicals: decreased (BAR0329-2-methoxyquinolin-6-yl]methyl}piperazine-1-carboximidamide))

Organism: Saccharomyces cerevisiae S288C
Source: Saccharomyces Genome Database phenotype annotations

Genes whose perturbation gives this phenotype (1):
- FIS1 (Fis1p): null, classical genetics PMID:20726898

Parent terms: is a resistance to chemicals: decreased
